microRNA set: GUAGAGA
Species: Homo sapiens
Database: miEAA, miRBase Seed family mature

microRNAs (1):
hsa-miR-6832-5p
